Organism: Homo sapiens
Source: MSigDB 2026.2.Hs, GO biological process

Members (30):
CHRNA7, DLG4, DVL1, DVL2, DVL3, FZD4, GRIP1, IGF2BP1, LRP2, LRRK2, MACF1, MAP3K13, MFSD2A, MOV10, MYO9A, NLGN1, NRP1, NTNG1, NTNG2, PHACTR1, PTN, ROCK1, SEMA3A, SPRY3, SSNA1,
SULT4A1, TAOK2, TUBA1A, WNT5A, ZNF365

Set: GOBP_NEURON_PROJECTION_ARBORIZATION
neuron projection arborization
Exact source: GO:0140058
